Salmonella osteomyelitis
Homo sapiens, Human Phenotype Ontology gene annotations

Osteomyelitis caused by infection with the bacteria, salmonella.

Identifier: HP:0005661
Synonyms: Salmonella bone infection
Parent terms: is a Osteomyelitis

Genes with this phenotype in their diseases (2):
- IL12RB1 (interleukin 12 receptor subunit beta 1): Mendelian susceptibility to mycobacterial diseases due to complete IL12RB1 deficiency (ORPHA:319552, occasional)
- IFNGR1 (interferon gamma receptor 1): immunodeficiency 27A (OMIM:209950); autosomal dominant mendelian susceptibility to mycobacterial diseases due to partial IFNgammaR1 deficiency (OMIM:615978)
